Leontopithecus chrysopygus: curated Gene Ontology annotations
Source: UniProt-GOA
Evidence codes: ISS sequence or structural similarity

plasma membrane (cellular component, GO:0005886)
- MC1R (Melanocyte-stimulating hormone receptor): located in, ISS
